Organism: Homo sapiens
Source: ChEA3 tissue library, urinary
Content: genes co-expressed with the factor in samples of this tissue

Co-expressed genes (300):
ZBTB26, RBM12, ARL5B, ASB7, QKI, CRKL, DCP2, FBXO30, ZBTB6, PLEKHA8, GNA13, ZBTB39, QSER1, RC3H2, RBAK, JADE3, FEM1B, LATS1, SCAF8, PANK3, RBM27, ZBTB10, RAP2A, UBTD2, ARPP19,
MIB1, ZBTB33, CAPRIN1, SOCS4, KDM3B, KLF12, MED23, THAP12, SMAD4, RLIM, CTDSPL2, ZNF92, SMAD5, JMY, GTF3C4, TNKS, SP3, CCNT1, CCNJ, ZNF510, CHML, NFYA, CNOT6, CHSY1, NSD1,
SIKE1, MEX3C, ZC3H11A, KCTD20, EXOC5, SIRT1, CCDC117, PRKD3, PDZD8, CUL4B, NUP160, DESI2, NUP50, G3BP1, NOTCH2, SIN3A, N4BP2, SP4, MSH6, SLC39A10, ZNF770, IPO7, KLHL9, TNPO1, GTF2A1,
SMARCAD1, SPAST, ZNF12, ZNF260, SF3B1, ZNF134, RANBP6, ZKSCAN8, SESN3, NUDT21, PYGO1, KIF2A, IREB2, PIK3C2A, AGTPBP1, ZBED4, SENP1, DICER1, SMIM13, USPL1, ZBTB5, RLF, MAP3K7, TRMT5, ZNF644,
MBTD1, ARHGAP19, IKZF5, SAMTOR, ZNF518B, ZNF507, RBFOX2, MIER3, PHF6, SAMD8, DHX15, TMEM170B, ZIK1, ZFX, ZNF146, WAPL, AQR, PPP4R2, PPP4R3A, MAPK1, PTAR1, PLAG1, RMND5A, C18orf54, CNOT8,
MFAP3, APAF1, SOCS6, PHF3, FAM169A, SIX4, ZFR, ADGRL2, CNOT1, GXYLT1, LRCH2, RFX3, FBN2, CBX5, CEP120, ZZZ3, PCNX1, BLOC1S5-TXNDC5, STAG2, FHIP2A, SPIN1, USP37, ZFP1, POLR2M, ZNF318,
FBXO28, SEC24A, HS3ST3B1, CRNKL1, GRPEL2, ARCN1, ZBTB24, TCF12, BCLAF1, PRRC1, WDR36, KLHL11, FIGNL1, ADNP2, RBM12B, PURB, CEP170, EML4, NCBP1, KDM5B, FNDC3A, STK38L, ACVR2B, HMG20A, CBL,
ZNF449, CGGBP1, ZNF138, ZCCHC14, RABEP1, TEX10, BBS10, ZNF614, SYNCRIP, CTD-2561J22.2, PIKFYVE, TNKS2, TMPO, BTBD3, HSDL1, BCAT1, WDR44, CCP110, PIK3R4, ZNF189, NUP58, JARID2, ZNF180, MED14, KLHL28,
DCTN4, ATF7IP, RB1CC1, BTRC, DPY19L3, XPO1, KLHDC10, PUM1, G3BP2, USP28, ZNF678, ZMYM4, PPP1CC, AFF4, KDM6A, PRDM10, MTMR2, HELZ, GOPC, ATP11C, LIG3, ECPAS, RYBP, MSH2, C5orf24,
MAP3K4, LIN28B, ZXDB, ELP1, ZNF398, ALKBH8, NEDD1, YES1, MIS18BP1, HEATR6, BRWD3, LHFPL2, LYSMD3, MSANTD4, TXNDC16, C9orf72, RIMOC1, MIS12, MTMR9, FKTN, NRAS, AGFG1, MTX3, KIF1B, ADGRL3,
VIRMA, NUP98, XRCC5, MARCHF7, PELI2, IPO5, USP1, DHX9, JMJD1C, PCM1, TRIM32, WDR82, TJP1, ALG10B, SET, GPR180, RAD21, TAB2, ZFP62, CSNK2A2, SETX, ZSCAN29, NID1, ICE1, ZNF473,
ROBO1, SPTLC2, POLR2B, ZNF281, FAM117B, ZNF214, ZNF304, PCDH18, SEMA3D, RBPJ, MRPS30, RNF169, LIN7C, GAPVD1, STYX, ABHD17B, KIAA0753, PTBP3, USP38, APC, HIVEP1, WDCP, ZSCAN12, CAMK4, FMNL2

Transcription factor: ZBTB34 (zinc finger and BTB domain containing 34)
